Term: myopathy
Species: Homo sapiens
Database: DISEASES (Jensen lab), experiments channel; confidence from 1 to 5
Description: A muscular disease in which the muscle fibers do not function resulting in muscular weakness.
Identifier: DOID:423
Synonyms: Myopathic Condition; Myopathic Conditions; Myopathies
Parent terms: is a muscle tissue disease
Child terms with annotated genes: myositis (139)

Genes annotated directly (3):
- SLCO1B7 (solute carrier organic anion transporter family member 1B7 (putative)): confidence 1, TIGA
- SLCO1B1 (solute carrier organic anion transporter family member 1B1): confidence 1, TIGA
- SLCO1A2 (solute carrier organic anion transporter family member 1A2): confidence 1, TIGA

Further genes annotated to more specific terms (139):
- PDE4A (phosphodiesterase 4A)
- ZGLP1 (zinc finger GATA like protein 1)
- RPL6 (ribosomal protein L6)
- RIMBP3C (RIMS binding protein 3C)
- COL11A2 (collagen type XI alpha 2 chain)
- SLU7 (spliceosome associated SLU7)
- BCL2L15 (BCL2 like 15)
- RNF212 (ring finger protein 212)
- IRF7 (interferon regulatory factor 7)
- KPNA4 (karyopherin subunit alpha 4)
- TNFSF4 (TNF superfamily member 4)
- HLA-DPA1 (major histocompatibility complex, class II, DP alpha 1)
- SCAF1 (SR-related CTD associated factor 1)
- AP4B1 (adaptor related protein complex 4 subunit beta 1)
- FGFRL1 (fibroblast growth factor receptor like 1)
- HRAS (HRas proto-oncogene, GTPase)
- LRRC56 (leucine rich repeat containing 56)
- IRF5 (interferon regulatory factor 5)
- TNPO3 (transportin 3)
- HIPK1 (homeodomain interacting protein kinase 1)
- BRD2 (bromodomain containing 2)
- BLK (BLK proto-oncogene, Src family tyrosine kinase)
- ANXA6 (annexin A6)
- HLA-DPB1 (major histocompatibility complex, class II, DP beta 1)
- DNASE1L3 (deoxyribonuclease 1L3)
- LIMK1 (LIM domain kinase 1)
- NCF2 (neutrophil cytosolic factor 2)
- FLNC (filamin C)
- C1QTNF2 (C1q and TNF related 2)
- PTPN11 (protein tyrosine phosphatase non-receptor type 11)
- SDF2L1 (stromal cell derived factor 2 like 1)
- ABHD6 (abhydrolase domain containing 6, acylglycerol lipase)
- DEAF1 (DEAF1 transcription factor)
- TMEM80 (transmembrane protein 80)
- CDHR5 (cadherin related family member 5)
- SCT (secretin)
- PTTG1 (PTTG1 regulator of sister chromatid separation, securin)
- FAM167A (family with sequence similarity 167 member A)
- ICAM4 (intercellular adhesion molecule 4 (Landsteiner-Wiener blood group))
- TMEM175 (transmembrane protein 175)
- IRF3 (interferon regulatory factor 3)
- HLA-B (major histocompatibility complex, class I, B)
- WDFY4 (WDFY family member 4)
- EPS8L2 (EPS8 signaling adaptor L2)
- TNIP1 (TNFAIP3 interacting protein 1)
- LRRC18 (leucine rich repeat containing 18)
- LMNTD2 (lamin tail domain containing 2)
- GPX3 (glutathione peroxidase 3)
- HLA-DRA (major histocompatibility complex, class II, DR alpha)
- EIF4H (eukaryotic translation initiation factor 4H)
- PRR12 (proline rich 12)
- HECTD4 (HECT domain E3 ubiquitin protein ligase 4)
- TNF (tumor necrosis factor)
- CDC37 (cell division cycle 37, HSP90 cochaperone)
- SDK1 (sidekick cell adhesion molecule 1)
- IDUA (alpha-L-iduronidase)
- AIF1 (allograft inflammatory factor 1)
- PHTF1 (putative homeodomain transcription factor 1)
- SLC26A1 (solute carrier family 26 member 1)
- GAK (cyclin G associated kinase)
- ARL14 (ARF like GTPase 14)
- FCGRT (Fc gamma receptor and transporter)
- LTA (lymphotoxin alpha)
- ARPC5 (actin related protein 2/3 complex subunit 5)
- C11orf24 (chromosome 11 open reading frame 24)
- NCR3 (natural cytotoxicity triggering receptor 3)
- IL12RB2 (interleukin 12 receptor subunit beta 2)
- TMEM209 (transmembrane protein 209)
- UBE2L3 (ubiquitin conjugating enzyme E2 L3)
- NEMP2 (nuclear envelope integral membrane protein 2)
- MAGI3 (membrane associated guanylate kinase, WW and PDZ domain containing 3)
- RGL1 (ral guanine nucleotide dissociation stimulator like 1)
- DGKQ (diacylglycerol kinase theta)
- RAVER1 (ribonucleoprotein, PTB binding 1)
- RSBN1 (round spermatid basic protein 1)
- FLNB (filamin B)
- BCL2L12 (BCL2 like 12)
- STAT4 (signal transducer and activator of transcription 4)
- PPP6R3 (protein phosphatase 6 regulatory subunit 3)
- RCN3 (reticulocalbin 3)
- TNFAIP3 (TNF alpha induced protein 3)
- LAT2 (linker for activation of T cells family member 2)
- HLA-DOA (major histocompatibility complex, class II, DO alpha)
- LST1 (leukocyte specific transcript 1)
- PRRC2A (proline rich coiled-coil 2A)
- ICAM1 (intercellular adhesion molecule 1)
- NAB1 (NGFI-A binding protein 1)
- TSBP1 (testis expressed basic protein 1)
- PRMT1 (protein arginine methyltransferase 1)
- PRRG2 (proline rich and Gla domain 2)
- SMG7 (SMG7 nonsense mediated mRNA decay factor)
- BAG6 (BAG cochaperone 6)
- ATG5 (autophagy related 5)
- ATP6V1F (ATPase H+ transporting V1 subunit F)
- RRAS (RAS related)
- YDJC (YdjC chitooligosaccharide deacetylase homolog)
- CCDC116 (coiled-coil domain containing 116)
- RASSF7 (Ras association domain family member 7)
- SPMIP1 (sperm microtubule inner protein 1)
- IRF8 (interferon regulatory factor 8)
- DRD4 (dopamine receptor D4)
- LRP5 (LDL receptor related protein 5)
- CPT1C (carnitine palmitoyltransferase 1C)
- NOSIP (nitric oxide synthase interacting protein)
- YPEL1 (yippee like 1)
- ELN (elastin)
- ZBED8 (zinc finger BED-type containing 8)
- ATP6V1G2 (ATPase H+ transporting V1 subunit G2)
- RPH3A (rabphilin 3A)
- DCLRE1B (DNA cross-link repair 1B)
- PPIL2 (peptidylprolyl isomerase like 2)
- SLC6A15 (solute carrier family 6 member 15)
- OLFML3 (olfactomedin like 3)
- PRDM1 (PR/SET domain 1)
- ICAM3 (intercellular adhesion molecule 3)
- LTB (lymphotoxin beta)
- KCP (kielin cysteine rich BMP regulator)
- SSMEM1 (serine rich single-pass membrane protein 1)
- CDK6 (cyclin dependent kinase 6)
- HLA-DRB5 (major histocompatibility complex, class II, DR beta 5)
- KLHDC10 (kelch domain containing 10)
- ADM5 (adrenomedullin 5 (putative))
- MRPL4 (mitochondrial ribosomal protein L4)
- APOBEC4 (apolipoprotein B mRNA editing enzyme catalytic polypeptide like 4)
- PTPN22 (protein tyrosine phosphatase non-receptor type 22)
- MCCD1 (mitochondrial coiled-coil domain 1)
- MICB (MHC class I polypeptide-related sequence B)
- ICAM5 (intercellular adhesion molecule 5)
- BTNL2 (butyrophilin like 2)
- PHRF1 (PHD and ring finger domains 1)
- SERBP1 (SERPINE1 mRNA binding protein 1)
- SLC25A13 (solute carrier family 25 member 13)
- NFKBIL1 (NFKB inhibitor like 1)
- TYK2 (tyrosine kinase 2)
- FDX2 (ferredoxin 2)
- GLS (glutaminase)
- DDX39B (DExD-box helicase 39B)
- IL23R (interleukin 23 receptor)
- STAT1 (signal transducer and activator of transcription 1)
